Organism: Homo sapiens
Source: Harmonizome dataset HMDB Metabolites of Enzymes
Set type: metabolite
Association: protein-metabolite associations by manual literature curation
Measurement: association by literature curation

Genes (34):
APOA1, APOA4, APOA5, APOB, APOC3, APOE, CD36, CEL, CES1, CETP, CPT1A, CPT1B, CPT2, DGAT1, DGAT2, LIPA, LIPC, LIPE, LIPF, LIPG, LPL, MGLL, MOGAT1, MOGAT2, MOGAT3,
MTTP, P4HB, PLB1, PNLIP, PNLIPRP1, PNLIPRP2, PNPLA3, PNPLA4, SLC27A1

Gene list: TG(24:1(15Z)/18:0/20:4(5Z,8Z,11Z,14Z))
Link: http://www.hmdb.ca/metabolites/HMDB51970
